Organism: Xenopus tropicalis
Source: Gene Ontology annotations
Aspect: molecular function
Evidence codes: IBA biological aspect of ancestor

Genes annotated directly (1):
- ptx3 (pentraxin 3): enables, IBA

GO term: complement component C1q complex binding
Binding to a C1q complex, a component of the classical complement cascade.
Identifier: GO:0001849
Parent terms: is a opsonin binding; is a complement binding; is a protein-containing complex binding
